ZFP30 (ZFP30 zinc finger protein)
Homo sapiens, ChEA3 tissue library, circulatory

Content: genes co-expressed with the factor in samples of this tissue

Co-expressed genes (300):
CEP295, CPLANE1, ERBIN, ZNF525, ERCC6L2, ZNF283, GPATCH2L, EDRF1, MLH3, CEP350, CTD-2245F17.3, TASOR, PTPN4, ANGEL2, ZNF148, ZNF638, VCPIP1, ZNF451, PPP1R12A, SETX, SNX13, ANKRD36, USP33, RIF1, TAOK1,
MTO1, DMXL1, ZNF160, ZZZ3, TTC14, ZNF417, ZNF644, BRWD1, ZNF776, SP3, SMAD4, DNAJB14, SMAD2, MED13, ESCO1, APPL1, TBL1XR1, PTAR1, VPS13C, CCDC66, FBXL4, ZNF615, UBR2, ZNF347, ZNF780A,
RAPGEF6, POLK, ZFYVE16, USP34, ATAD2B, RUFY3, BLTP1, AKAP9, ZNF292, XRN1, ZNF813, ZNF555, LTN1, ZDHHC17, AGTPBP1, FER, NBEAL1, CCDC144BP, PHF3, BDP1, DZIP3, SHPRH, ANKRD36C, PEX1, ZNF736,
CHD9, MYO9A, TRIM23, ZNF765, ZNF546, RBM39, PUS7L, RLIM, TRIM33, ACAP2, HELZ, ZBTB35, CRYBG3, CLASP2, DENND4C, DICER1, ZFP82, LNPEP, TOGARAM1, ZNF675, FBXL3, KDM5A, NPHP3, CNTLN, ZBTB37,
SLC35A3, MIB1, PPP4R3B, BCLAF3, PTBP2, ARID2, USP24, ARHGAP12, BIRC6, GK5, ZNF197, ZNF264, ALMS1, SREK1, ZFP14, SENP6, RALGAPA1, BAZ2B, RANBP17, NEK4, OTULIN, ZNF518A, NCOA2, AGO3, HAPSTR1,
ZRANB3, TBC1D12, CRLF3, WDR7, UBE3A, PPIP5K2, ZBTB41, ZNF37A, ZNF426, METTL15, ELF2, ZNF510, BRAF, CAPN7, ZBED6, LCOR, ZNF611, ZNF233, SPOPL, METTL6, MON2, VPS54, WHAMMP3, SPEF2, MORC3,
ZNF788P, PIK3CA, SLC6A20, CEP162, ODF2L, PPP4R2, ZC3H11A, ZNF280D, MRE11, CCDC7, OGA, ZNF548, VPS13B, ZNF440, PTEN, GOLGB1, KIAA2012, THADA, ZNF225, UEVLD, ANKRD36B, ZNF562, ZNF37BP, USP9X, ZNF224,
SOS2, ZMYM2, SLC60A2, FAM135A, TMEM67, ZBTB44, PHF20L1, DENND1B, PHIP, NAB1, CEP85L, CEP97, CCNT2, TMEM161B, NIN, PCNX4, EYS, ZNF470, ALG11, THUMPD1, ARFGEF1, LRIG2, DOP1A, RLF, LYST,
HACE1, USP15, ZNF850, ZNF141, N4BP2, PPM1A, SPG11, USP45, INO80D, CASD1, ZNF441, NUFIP2, TBC1D32, POLR1HASP, RP11-1023L17.1, ZNF252P, BTAF1, RELCH, SCAI, ZBTB1, MTMR9, RICTOR, SMCHD1, IRAK1BP1, CCNT1,
ZNF605, ZMYM6, ZNF33A, ZNF780B, SLC38A9, RP11-274B21.1, ZNF639, GABPB2, TAF1D, VPS13A, ZNF254, RBM12B, TAS2R31, MKLN1, USF3, SMG1P1, MBD5, ZBTB11, KMT2C, CLHC1, WDR89, UBR1, SFT2D2, FBXO25, GOLGA2P5,
USP37, CYB5R4, KANSL1L, KIF27, DENND4A, INPP5B, CREB1, VMP1, RBAK, S100PBP, MINDY2, INTS6, CCDC14, CCDC122, FAM151B, LPGAT1, TAS2R30, EFHC1, EFCAB13, DMTF1, ABCA5, KLF12, ZDBF2, PFN1P2, CLK4,
TAS2R12P, ZC3H14, DELEC1, ZNF808, ZNF626, MYSM1, N4BP2L2, DCP2, PHC3, NHLRC3, DST, ANKRD26, CENPC, CCDC171, CTD-2554C21.2, ZNF549, ERVW-1, ZNF587B, ATM, AL023806.1, LHFPL5, ASCC1, ZNF621, MED17, TBC1D31
